# positive regulation of mediator complex assembly

Organism: Aspergillus nidulans FGSC A4
Source: Gene Ontology annotations
Aspect: biological process
Evidence codes: IEA electronic annotation

Any process that activates or increases the frequency, rate or extent of mediator complex assembly.

Genes annotated directly (1):
- ANIA_06044 (cyclin-dependent serine/threonine protein kinase npkA): involved in, IEA

Identifier: GO:2001178
Parent terms: is a positive regulation of protein-containing complex assembly; is a regulation of mediator complex assembly
Regulates: positively regulates mediator complex assembly
